Metacarpophalangeal thumb joint contracture
Homo sapiens, Human Phenotype Ontology gene annotations

Chronic loss of joint motion of the metacarpophalangeal joint of the thumb due to structural changes in non-bony tissue. This joint is also called Articulatio metacarpophalangealis pollicis.

Identifier: HP:0009625
Synonyms: Contracture of the metacarpophalangeal joint of the thumb
Parent terms: is a Thumb contracture

Genes with this phenotype in their diseases (1):
- RPL17 (ribosomal protein L17): Diamond-Blackfan anemia 22 (OMIM:621262, 1/10)
